GO0004871 signal transducer activity
Homo sapiens, miEAA, miRWalk GO mature

microRNAs (156):
hsa-let-7a-5p, hsa-let-7b-5p, hsa-let-7c-5p, hsa-let-7d-5p, hsa-let-7e-5p, hsa-miR-1-3p, hsa-miR-100-5p, hsa-miR-101-3p, hsa-miR-103a-3p, hsa-miR-106a-5p, hsa-miR-106b-3p, hsa-miR-106b-5p, hsa-miR-107, hsa-miR-10a-5p, hsa-miR-122-5p, hsa-miR-1226-3p, hsa-miR-1228-3p, hsa-miR-1229-3p, hsa-miR-124-3p, hsa-miR-125a-5p, hsa-miR-125b-5p, hsa-miR-126-3p, hsa-miR-128-3p, hsa-miR-1296-5p, hsa-miR-1301-3p,
hsa-miR-1307-3p, hsa-miR-130b-3p, hsa-miR-132-3p, hsa-miR-133b, hsa-miR-137-3p, hsa-miR-138-5p, hsa-miR-141-3p, hsa-miR-142-3p, hsa-miR-145-5p, hsa-miR-146a-5p, hsa-miR-148a-3p, hsa-miR-148b-3p, hsa-miR-149-5p, hsa-miR-152-3p, hsa-miR-155-5p, hsa-miR-15a-5p, hsa-miR-15b-5p, hsa-miR-16-5p, hsa-miR-17-3p, hsa-miR-17-5p, hsa-miR-181a-5p, hsa-miR-181b-5p, hsa-miR-181d-5p, hsa-miR-182-5p, hsa-miR-185-5p,
hsa-miR-186-5p, hsa-miR-18a-3p, hsa-miR-18a-5p, hsa-miR-191-5p, hsa-miR-1914-5p, hsa-miR-192-5p, hsa-miR-193a-3p, hsa-miR-193b-3p, hsa-miR-193b-5p, hsa-miR-196a-5p, hsa-miR-197-3p, hsa-miR-199b-5p, hsa-miR-19b-3p, hsa-miR-200a-3p, hsa-miR-200c-3p, hsa-miR-204-5p, hsa-miR-205-5p, hsa-miR-206, hsa-miR-20a-5p, hsa-miR-20b-5p, hsa-miR-21-5p, hsa-miR-214-3p, hsa-miR-215-5p, hsa-miR-217-5p, hsa-miR-218-5p,
hsa-miR-221-3p, hsa-miR-222-3p, hsa-miR-223-3p, hsa-miR-224-5p, hsa-miR-23a-3p, hsa-miR-23b-3p, hsa-miR-24-3p, hsa-miR-26a-5p, hsa-miR-26b-5p, hsa-miR-27a-3p, hsa-miR-27b-3p, hsa-miR-296-3p, hsa-miR-29a-3p, hsa-miR-29b-3p, hsa-miR-29c-3p, hsa-miR-301a-3p, hsa-miR-302b-3p, hsa-miR-30a-5p, hsa-miR-30b-5p, hsa-miR-30c-5p, hsa-miR-30d-5p, hsa-miR-30e-5p, hsa-miR-31-5p, hsa-miR-32-5p, hsa-miR-320a-3p,
hsa-miR-320b, hsa-miR-320c, hsa-miR-324-3p, hsa-miR-324-5p, hsa-miR-330-5p, hsa-miR-331-3p, hsa-miR-335-5p, hsa-miR-337-3p, hsa-miR-33a-5p, hsa-miR-342-3p, hsa-miR-346, hsa-miR-34a-5p, hsa-miR-372-3p, hsa-miR-373-3p, hsa-miR-374a-5p, hsa-miR-374b-5p, hsa-miR-375-3p, hsa-miR-377-3p, hsa-miR-378a-3p, hsa-miR-378a-5p, hsa-miR-421, hsa-miR-423-3p, hsa-miR-423-5p, hsa-miR-424-5p, hsa-miR-425-5p,
hsa-miR-455-3p, hsa-miR-484, hsa-miR-486-5p, hsa-miR-494-3p, hsa-miR-504-5p, hsa-miR-505-5p, hsa-miR-519c-3p, hsa-miR-532-3p, hsa-miR-542-3p, hsa-miR-589-3p, hsa-miR-590-3p, hsa-miR-615-3p, hsa-miR-625-5p, hsa-miR-652-3p, hsa-miR-7-5p, hsa-miR-744-5p, hsa-miR-760, hsa-miR-769-3p, hsa-miR-769-5p, hsa-miR-877-3p, hsa-miR-877-5p, hsa-miR-9-5p, hsa-miR-92a-3p, hsa-miR-92b-3p, hsa-miR-93-3p,
hsa-miR-93-5p, hsa-miR-935, hsa-miR-96-5p, hsa-miR-98-5p, hsa-miR-99a-5p, hsa-miR-99b-3p
